optomotor response
Danio rerio, Gene Ontology annotations

Eye, head or whole body movements that help to compensate movements of the environment in order to stabilize its image on the retina. In the case of whole body movements, these motor actions may also stabilize a locomotor course in response to some disturbance. Examples include: the optokinetic reflex, which allows human eyes to follow objects in motion while the head remains stationary reflex; the optomotor responses of flying insects and swimming fish.

Identifier: GO:0071632
Parent terms: is a optokinetic behavior
Aspect: biological process
Evidence codes: IMP mutant phenotype

Genes annotated directly (5):
- lhx2b (LIM homeobox 2b): acts upstream of or within, IMP PMID:23238723
- psen1 (presenilin 1): acts upstream of or within, IMP PMID:28623607
- cyp20a1 (cytochrome P450 family 20 subfamily A member 1): acts upstream of or within, IMP PMID:34903767
- wfs1b (Wolfram syndrome 1b (wolframin)): acts upstream of or within, IMP PMID:35325133
- slc16a2 (solute carrier family 16 member 2): acts upstream of or within, IMP PMID:35269606
